# simvastatin

Organism: Homo sapiens
Source: DSigDB
Evidence: PubChem bioassay activity

Targets (12):
- ABCB1 (ATP binding cassette subfamily B member 1)
- AR (androgen receptor): Ratio Potency (uM) 5.70904 uM; Potency 10.1235 uM
- CYP19A1 (cytochrome P450 family 19 subfamily A member 1)
- ESR1 (estrogen receptor 1): Potency 12.7448 uM
- IDH1 (isocitrate dehydrogenase (NADP(+)) 1): Potency 7.3078 uM
- MDM2 (MDM2 proto-oncogene)
- MDM4 (MDM4 regulator of p53)
- NFE2L2 (NFE2 like bZIP transcription factor 2): Ratio Potency (uM) 12.8302 uM; Ratio Potency (uM) 23.4203 uM
- NR2E3 (nuclear receptor subfamily 2 group E member 3): IC50 1.164 uM
- NR3C1 (nuclear receptor subfamily 3 group C member 1): Potency 6.4418 uM; Ratio Potency (uM) 7.22784 uM
- PLK1 (polo like kinase 1): Potency 29.9349 uM
- TDP1 (tyrosyl-DNA phosphodiesterase 1): Potency 20.5962 uM
